Organism: Homo sapiens
Source: Harmonizome dataset HPA Tissue Protein Expression Profiles (part 1 of 2)
Set type: tissue
Association: protein-tissue associations by differential expression of protein across tissues
Measurement: protein expression by immunohistochemistry

High expression (351):
BCL2L10, CRYZ, PGRMC1, LRRC25, HBG2, TFR2, ASAH2B, SLCO1B1, CYP2A7, HP, MBL2, ASGR2, SLC27A5, SLCO1B7, SLCO1B3, NINJ1, AGXT, GNRH2, SNX14, OGFR, ARG1, CYP2A6, CYP2A13, ANKRD60, ZNF20,
MS4A13, ADH1B, FAM186B, MEGF8, GCKR, ADH1A, CYP2E1, ASGR1, DMGDH, ALDH8A1, HPD, SMC1B, C4A, ACY1, PIRT, CRP, WSB1, MTARC2, RNASE6, DAO, HEPACAM, TLCD2, HBD, INPP5J, SPDYE4,
RECK, HBE1, HBG1, ASL, SOD1, FSTL1, TTC36, A2M, NUDT5, FAAH2, ZNF212, ITIH4, FARP1, GPT, CAPN15, ORM1, APCS, CBS, GSTO1, PGM1, AOX1, LPIN2, RBP4, PDZK1IP1, FTL,
HBB, DLL4, RIPOR2, ECHDC1, ACAA1, BKGD, OAF, TBC1D8B, NQO2, CRYGN, ANXA4, ADRA1D, CGRRF1, RAB32, STS, LAMC3, PLPPR2, FGB, RPGR, GFI1, EXPH5, ZNF404, DMBX1, MRNIP, ADH5,
SLC2A6, CDH2, CRK, ERG, HES6, GK2, GK, UROC1, GYG2, PLP2, EFS, ZNF449, RPS26, CC2D2B, FMO3, ANPEP, BEND7, ERLIN2, ONECUT1, CDS2, FBXW10B, SH2D4A, GDPD2, MSTO1, PTPRJ,
PBOV1, HMGCL, DSCR4, GCNT4, ENTREP2, ABCB11, RAI1, PCGF6, HRG, CLK1, GNPAT, ACSM5, CYP2C8, VPS9D1, RAPGEF4, TM4SF4, HSD17B11, SIGLEC9, AGT, P2RX5, ITGB5, ABCB4, KLHL28, ANXA9, EXOC4,
VGLL3, PHEX, FLOT1, OPA3, MDGA1, CYP1A2, PRP4K, ZBTB9, MEIOC, CTH, ZNF629, UGT2B4, ASB2, JADE3, KCNJ8, MASP1, PIR, C5orf52, WNT4, COQ5, SLC2A2, MGAT1, ZNF266, ZNF606, GOLIM4,
CSF3, AKR1D1, MAT2B, CTNNA1, XKR4, FGR, EXTL3, TTC39B, TTR, ALCAM, UBR5, GPX7, HSD11B1, B4GALT4, CCNY, WDR93, LOC102723962, POFUT3, NOX5, CYP2C9, TAOK1, CEMIP, SENP8, CYP2C19, IL22RA2,
E2F4, SRPX, GLT8D1, NHS, WDR6, CST8, C1QB, FABP1, PKLR, RAB18, PCYOX1, RPL36A, AKR1C1, GUSB, ACMSD, SUOX, ABCC2, PON3, ZNF248, MAT1A, CNKSR2, SLC16A5, TACR3, RSU1, ACTL8,
LBX2, ATP5F1B, MAP4K4, KCNJ5-AS1, IGSF21, MAL2, EDEM1, ABCB1, TLR3, RBKS, KCNK2, GLCE, ZNF157, ASB15, ARHGEF17, ERAP2, PEBP1, ZDHHC8, ZXDA, ZXDB, PRR23E, GALNT18, ZDHHC1, CDH8, RDH16,
UGP2, PDZK1, CMTM3, ATP1B2, TLCD1, CD300C, ZNF92, ZNF680, U2SURP, RAI2, EML4, AMMECR1, TIMM8A, KLRC3, IQSEC2, STOM, MUC3A, CAT, SLC66A1LP, IL17RB, ARL17B, ARL17A, CDRT15P3, LINC03124, POLR1D,
DHRS7, PDSS1, RIPOR1, METTL17, HSD17B2, SPOPL, LURAP1, COMMD1, SFXN1, GASK1A, TST, C7, ASB11, HS3ST2, WNT6, C9, CLCN7, ABCC12, CCND1, ZNF771, AASS, ZDHHC14, ALDH1B1, VANGL1, KIF2C,
KPLCE, UQCRQ, CYTH2, PPP1R11, B3GNT3, TRIT1, KMT2B, TEP1, TMEM38A, RSAD2, SCLY, SSR2, ACSM2A, ACSM2B, ADGRA2, FANCB, CZIB, RASD2, OR1S1, OR1S2, S100Z, THEM6, FUCA2, ZNF519, ACOT6,
CYP2B6, TMEM177, FLOT2, CREB3L3, LRRC4B, SHISA2, CPNE3, TSFM, IRX6, CTSF, SLC15A1, TASOR, SLC35E1, ATPAF2, LRRC14B, TBC1D7, MUC15, S1PR5, PPID, ERN2, PHGDH, ITGB1, USP53, PARS2, PARP11,
ZC3H7A

Low expression (3426):
C8orf33, HLA-DQA2, ATRX, POU6F1, HOOK3, CENPI, B3GLCT, SLC25A12, ZNF777, CCDC102B, PLAAT5, PIP4P2, PCNP, GMEB1, RNF103, FAABTP, SMARCA5, TP53BP1, ZNF384, CBLL1, JMJD6, DNAJC3, POLR2A, UNC50, ATP6V1A,
ARL2, ANAPC11, XPO1, SNRPD3, NIPSNAP2, PACS1, RMND5B, VPS29, NDE1, LOC102725415, SMC1A, RBM14, GTF2H1, BABAM2, NEDD4, COG4, MXD1, TBCEL, POLR3E, CEP44, PRSS53, UBFD1, TATDN2, PJA1, CCDC89,
PTGDS, CALHM6, SHH, YIPF4, COPS3, TDG, ARL13B, TMX4, RPUSD4, NR4A2, SOS2, SUMO1, LOC101928524, KIAA1549, CNR2, ALK, LRP12, ALKBH4, XPA, RING1, SLC4A9, ZNF280D, TSHZ3, AURKAIP1, ZBED8L,
ZBED11, GATA6, RLIM, SLFN5, EFCAB13, IL36R, ETV3, TRIP4, TPR, ZNF470, LRRC74A, FAM221A, RTL4, ITIH5, FAT3, VPS4A, KAT2B, TBK1, GPC2, SF3A3, TBC1D26, SCUBE2, ZNF709, NAP1L1, DNAJC1,
KCNMB1, PHACTR2, G3BP1, RUFY2, TXNDC9, NAB2, MRPS35, ARMC8, PCDHGA1, MFSD8, TRIM33, SLITRK5, MMS19, PAFAH1B2, NCBP1, ZNF655, AK6, PFKP, PLCG1, ZNF260, RNF20, LPAR5, CCNP, TMEM165, CCNG1,
LYRM4, RSPO3, RBM39, UBE2M, TNFRSF10C, COPS6, MEF2A, RAD23A, CHODL, SEC24B, CDK7, ENY2, CYP2U1, KLHL38, ZNF79, SESN2, SHFL, PRDX5, ADNP, KLF16, DDX11, GEMIN5, NDUFAF3, CRLF1, DDX53,
PLRG1, RFC1, GOLGA1, MPHOSPH6, UBLCP1, TRAPPC8, POLD1, ZNF134, BAG5, DDIT4, LRRC75A, KIF17, FBXO31, PRKACG, NELFA, BUB3, MCCC1, ARMC1, ITM2B, EPS15L1, MYSM1, IL36RN, SDCCAG8, TIPRL, LPCAT1,
SCHIP1, HOXB6, TNFRSF1A, HDX, ACTR3B, SLC6A13, CDC23, ZNF513, PIGY, GIMAP6, HSF1, ATP9B, GPALPP1, ZNF547, MICOS10, ERCC2, RTRAF, LAMTOR3, ISCA2, FOXP2, RPP25, CETN3, ARID1B, ZNF419, DHCR7,
GRIK1, CXXC1, PRCC, MED1, MAX, CEP85L, SNRNP40, COMMD2, SPIC, MICOS10-NBL1, MGAT3, C6orf15, CDH23, CCDC97, P2RY11, PPAN-P2RY11, HNRNPU, QRICH1, MRPS10, ZSCAN16, SUFU, CHCHD1, RPTOR, RNMT, PAF1,
POLR3K, ARHGEF3, RTCB, TIAM2, AHCTF1, ZFC3H1, WDR36, INTS14, SLC25A38, SNORA57, USP51, NISCH, EXOSC1, EXOSC3, GRAMD4, AGRP, LIG3, CDC25C, LIN7C, DEFB121, IFT20, GGA1, OSM, YAF2, SMN1,
DAP3, METTL22, MAPKAPK5, ZNF830, CFDP1, LGR4, GET3, DHFR2, RTP2, THAP12, TRIP12, CALHM2, RBM22, GPR173, NMB, CLASRP, SPATS2, PPP1R9A, PNKP, KIF5C, PMS2, ADCY2, PRPF4, EMC3, SMAD9,
FCHO2, MIR637, PRMT3, IVNS1ABP, PPME1, BRD8, PA2G4, GTF2F1, NANOS3, ERCC1, GRIN2C, ZNF37A, ADI1, EPHX3, TSPAN9, COMMD3-BMI1, ZNF428, GLYATL3, GTF3C1, SLC25A32, GLYR1, CSNK2A1, ZMYM2, WNK4, BTN3A2,
TMEM126B, ORAI3, RTP4, ZFAND5, EAF2, PSMD5, PCDH18, LNX2, ATF7IP, IBA57-DT, HPS1, KCNH3, UBTD2, TGFB1I1, TRAPPC12, SLC1A1, GRK6, PRDM5, SIN3A, PRPF6, PTPRD, ZNF622, TESK2, IDH3A, ZBTB35,
XRCC5, CD99L2, SERBP1, AVEN, PINK1, ARRDC4, FAF1, ZNF346, PHIP, KIF6, EFCAB5, GPKOW, QSOX2, MFN2, KPNA6, ZNF599, DDX42, EP400, C8orf58, CCDC43, KCTD10, POLR2F, FHL5, RNF125, PTH1R,
ILKAP, RPSA, ZSCAN2, NUMA1, RSRC1, HDC, RAB31, CRELD2, SRRM4, TAF6L, NPY4R, USP6NL, FAM193B, RANBP2, SLC46A3, PDHB, SLC9A5, CERT1, SMAP1, SON, TMEM107, KCNA10, MAFG, KLC1, TRIM56,
MLXIP, IWS1, PKN2, AGTPBP1, RFC5, ZNF25, ZNF619, E2F1, NYAP1, SPECC1, CCDC59, DSCC1, ZNF668, STAT3, TNIP3, SNX15, CNTF, LDB1, ADRM1, PPP2R2D, PPP2R2C, RABGEF1, ATP6AP1, CDC27, AKAP9,
POGZ, NYNRIN, KIF14, VIRMA, KIF13A, NDUFAB1, ART1, OR5L1, OR5L2, EXOC8, TBL1XR1, FXYD5, STAU2, ATF5, RTN4R, MAD1L1, BRPF1, TFE3, PPP4C, RHOA, AKT1S1, CMYA5, AKAP8, PPP1R3D, SHROOM2,
SLC36A4, LPAR2, CALHM3, MAP2K3, STON2, KRTAP27-1, ZNF683, ERI1, FAM78B, FIGN, USP44, SMYD4, HECW1, RBM28, IP6K1, SNX3, SLC37A1, POLR3B, NAA10, PCDHB8, FKBP15, MOCS1, FXR1, PXN, FANCE,
AP2A1, PGS1, TSGA10, TET3, TBC1D2B, DSPP, RPL35, ATP8A1, IST1, UBE2E2, RAD21, PHF6, SRSF11, C5orf22, PUM3, HNRNPK, FLJ40288, KNSTRN, TRIM23, EDAR, DPM3, AP1G1, SFPQ, DNAI7, SLC25A30,
MINDY3, CYP1B1, PPP2R1B, TUBGCP4, SPART, TCEA3, NPFFR1, SAMHD1, SNAI1, LRRC39, AARS2, ZNF143, PLEKHA2, WDR81, PFDN6, NFYB, PRKDC, GARIN5A, SIM1, DNMT3B, KCNK6, RNF43, FAR1, STIM2, CBX1,
NOX4, ZBTB14, GABPB1-IT1, RAB6B, ICE2, MRPS28, FGFR1OP2, CDR2L, PSMC3, NOL11, SPAG9, PIF1, PHLDA3, MLF1, DZIP1L, MIDEAS, ZBTB7A, SAMD15, TPRKB, SLC7A4, TRMT1, PLD3, GNPTG, SUCLG1, RPA1,
SP110, MRPL44, RNF122, ASCL3, CETN1, TMPRSS3, TBX10, PPP2R5E, NFS1, GPR4, NEBL, PHF23, SMARCB1, U2AF1, FAM53A, SSBP2, NEDD1, EMSY, AKAP8L, GADL1, ARHGAP1, DIRAS3, CCNG2, TOPBP1, PDK4,
DLG1, MCL1, KIF15, UBTF, SYTL2, RAB12, SMARCA4, MTRES1, NCBP2, CDK9, PPIP5K1, SETD6, WASF3, MAPRE1, POLR2C, LELP1, RXRB, CDC42EP2, NAP1L5, SPIB, FUNDC1, MYBBP1A, ARHGAP42, SEC23IP, ACBD3,
OTOP3, CIAO3, DMTF1, NPAS2, STK38, DCPH1, PLPP3, CLK2, RPS14, MTX1, PTPN13, CCDC186, ERMAP, GRIK1-AS2, AARD, DSN1, GTPBP1, NUCB2, GTPBP10, SERPINB5, EIF3CL, LINGO4, MFSD6L, EIF2AK3, TMEM87B,
TBCK, COPZ1, BLM, LSM6, PLA2G6, CYRIB, TRAPPC14, TFDP1, TGM6, TPT1, ITM2A, GCSAML, AKT3, PROX2, TRPV2, HNRNPA1, IRF9, HMG20A, EIF3M, HDAC2, RASAL1, MTRF1L, EIF3C, SETD3, FZD3,
SAFB, ZNF414, ANO3, NUDT17, PRKRA, RACK1, ASTL, RPS6KA4, UBE4B, PML, MTMR3, DUS4L, VCF2, SKI, RIOK2, ESRP1, ABTB1, MAP3K4, TROAP, C8orf44, CPSF2, RFC2, GRIN1, TOB1, AKIRIN1,
C1orf54, RREB1, RPS7, SKIC2, TSR2, FRYL, TTLL3, ZMYM3, TSLIG3B, STRN, SMCR8, ARMC5, PGAP6, HGS, GRIA3, NDUFA7, CSTF3, ESS2, CDCA5, XRCC4, TRIM41, RELA, CHMP3, EOGT, TEX13B,
TRIM28, AMZ2, RHOU, TP53RK, PSMD4, GTPBP4, JUNB, IRS1, CPNE5, NIPBL, TXNDC17, GATA2, UBR7, PKHD1L1, CCDC175, ZNF251, TCF20, CPSF4L, BTBD3, SART3, PTPN14, PRKX, RBM5, ZSCAN30, PBRM1,
MED12, RPGRIP1, CCDC198, FMN1, IL1RAPL2, SEL1L, SLC43A3, TNPO1, SYF2, RALA, CELF1, MAGEA11, CCDC88C, ZNF514, PELP1, TBC1D15, BEX3, ATAD1, SETBP1, SH2D1B, GABRA2, ABRAXAS2, SOX6, LCMT1, LOC101060399,
XRN2, DENND2A, TUBG1, INSRR, SUPT6H, SMARCAD1, CWC15, DHX38, RBM23, TBC1D14, COA7, LDB2, MOS, IRF2BP2, DRAP1, PIGH, RAE1, MKLN1, DDX39B, ID3, SV2B, HESX1, ZFP42, TMEM200A, BANP,
LOC102724007, TAPBP, CEP95, PRMT5, BSPH1, RAB3GAP1, PEX6, SCN1A, TCIRG1, KAT5, NUDT12, SAT1, SAXO6, SAMD4A, MCU, USP17L21, USP17L22, USP17L20, USP17L2, USP17L5, USP17L24, USP17L19, USP17L17, USP17L15, USP17L13,
USP17L12, USP17L11, USP17L10, USP17L18, ABCA10, DNAJB12, ZNF610, CD300LD, ZNF24, PEX39, DCTN2, ENPP2, WASHC2C, WASHC2A, MSH2, ZNF766, MNAT1, CKAP5, TGS1, EFTUD2, ZNF146, SYTL3, PCGF1, CRY1, SRF,
ST6GALNAC4, ILDR2, ELOF1, GRB14, SNX10, CAMSAP1, SYTL1, BLOC1S5, LINC01548, HSDL2-AS1, BRMS1, PABPC3, FGF19, COX8A, NELFB, MBD4, SFSWAP, IP6K2, TRIM4, SNX11, CEACAM19, DOP1A, PTAR1, SENP1, PUS1,
TRABD, ARFGEF1, ARAP1, LNPEP, INPP4A, UCHL5, MLH1, SCN7A, SUGP1, TBC1D25, SCAF8, MINDY4, MAPK1, RBM42, ZBTB10, TBC1D5, ZNF233, SENP7, MAF, GUCA1B, LGMN, ZFYVE19, NUP43, DNAJC17, EIF3J,
PREX1, KDELR2, SUGP2, ZFP92, DNAJA2, CCDC178, RNASEL, ZNF189, STK38L, VPS16, LRMDA, BLTP2, RASSF4, KCMF1, MRPL55, KIAA1143, PBX1, SAMD11, LRPAP1, THG1L, FOXK1, TUBA4A, SYNDIG1L, CNR1, CHD4,
HASPIN, MRPL28, HECW2, EDC4, RCOR1, CCNYL1, ANGPT1, ZNF696, OGFOD1, ASPH, UBQLN1, IDH3G, GABRA4, RAP1GDS1, MDC1, DDX17, ACOT9, TOP2B, CIMIP6, CD2BP2, NRCAM, EIF4B, TCEA2, GRSF1, PTGES3,
MARS1, UTS2, PCYT1A, PAXIP1, WIPF3, NDUFB2, MRPL54, SLC29A1, HTR1E, KHDRBS3, EIF4ENIF1, UBE2Z, KCNG2, EIF3G, CNTD1, ATP6V0A2, PABPC4, COQ9, MGAT4A, KAT6B, MTA3, BANF2, ENTREP1, FEM1C, KIAA0232,
OFCC1, FAM91A1, RAG2, CHMP7, RPS19BP1, CDT1, PLBD2, PLEKHJ1, DALRD3, PRMT6, EMC1, SNORA63, MT-CO3, TTC39A, RRAGA, RRAGB, TMEM229A, HILPDA, SRRM1, ZSWIM6, FAM149B1, TEDC1, TMED5, HUS1, UTRN,
HK2, RPP40, IL13, KLHDC8A, CAPRIN1, ANXA7, CLCN6, PRRC2B, PFDN4, C5orf63, RHOT1, PPP1R8, C14orf39, ARHGEF2, CTTNBP2NL, PM20D2, SIPA1L1, SECISBP2, CTCF, RPRD1A, BTN2A1, UBE2I, MRPL53, SLC25A24, RBBP8,
SUPT7L, ATXN7L2, TBX19, STAB1, USP33, ETV4, REST, TSPAN12, CRTAM, RGMA, RAD9A, SUMO2, TIPARP, PPP4R3A, MAP10, CSRNP3, FASTKD3, MCPH1, PCNT, EPHB2, C21orf91, YIPF2, AGPAT5, IDH3B, RNF40,
STAT6, HAUS5, LAMA4, AGBL1, EMP2, OTOF, TMCC2, DHX36, C7orf25, PPP1R21, RNF14, ZFHX4, NSUN7, EHF, MAST1, OXNAD1, ZNF3, ALG1, CCKAR, VWA5B1, CCT8L2, MRPL24, LMNTD2, ZNF165, CCDC141,
FBXO44, TREX1, NEO1, P2RX7, TUT7, GLRX3, KIAA0408, XPO5, MIR3654, ADGRD1, DICER1, RARS2, GTF2E1, CDC16, CEP15, OXCT1, ATXN3, CECR2, FDX2, RABL6, RHOD, ZNF275, ZCCHC4, ARMCX1, RBMX2,
ZNF804B, CREB1, URM1, GRIK2, BTBD8, MN1, IDH2, ZNF484, SENP6, HHIP, VPS35, WDR73, BSDC1, IKBKB, SMPDL3B, TAB1, ABCA9, HIF1A, IMMP2L, LARS1, ZSCAN18, UBA5, ARHGEF38, HMGA1, SCO2,
ZNF362, NFKBIA, TMF1, ANKRD11, TMBIM6, NCBP3, RPS6, MARK3, TARDBP, BBS5, NDUFS6, RGS5, BBS9, PPP2R2A, WWTR1, AP1G2, TRIM17, ARHGEF28, UBR1, SLIT3, LRRC26, ELP2, SRRT, SLIRP, SUSD6,
ARL3, PPIA, TBC1D20, RTF1, TSLIG2, TNS4, PRDM8, SPAG16, CCNB2, NR5A2, GUCY2C, ATIC, QARS, GTF2F2, ATP6V1F, RNH1, RAB28, TJAP1, PIP4K2C, PPP1R10, C6orf58, RBM7, PNN, VARS1, NRF1,
YY2, CDC6, PPP1R14B, APPL1, PGGT1B, SEPTIN10, LINC02694, EXOC5, RPS6KB2, DZIP3, FSTL4, MPZL2, PAK1IP1, TPD52L3, TRIM25, TRIM50, STAC2, ZNF226, MRTFB, SNRNP200, TRMT2A, ROCK2, CALM3, MORN3, NPEPL1,
PHLDB3, ING5, PROCA1, OR51G1, PTEN, DNAJC25, LCMT2, MB21D2, SCRG1, SLC39A9, PRPF31, HOXB7, RPL26, NUP50, SCNN1D, CCT5, TREML2, ATXN2L, LGALS3, RSRC2, SARNP, CBX8, PLCB2, PTTG2, CACNA1E,
C15orf62, THBS1, MOK, ZNF83, EDIL3, PRORP, CUL1, NOP53, NOVA1, NCAPD2, KLC2, XRCC1, SH2D4B, TMEM161A, MICALL1, CEACAM21, SCN4B, PLXNA2, GP6, KIDINS220, CBX3, MRPL21, ZBTB11, TUBA1A, PPP3CB,
CARMIL1, HRNR, SAE1, TYW2, EYA2, PTGES2-DT, INPPL1, NWD1, HECTD4, SYT10, GLIPR2, PGK1, PPM1J, PLET1, HSPB8, FCRL3, CHST8, HSBP1, FOXC1, CEBPZ, NOP58, ACOD1, ZNF695, VIPAS39, UTP6,
KDM5B, ADAMTS14, SERINC4, GET4, SYPL2, TAF4, STAM2, IPO5, MBD3, OSTF1, BAZ1A, TTLL12, PRUNE2, PKMYT1, ZNF711, DNAJC9, SYNE1, RBP7, BORCS8, RNPEP, GBGT1, PPARD, CDC37, CORO1B, WRNIP1,
SPCS2, PLAA, YBX1, CBX4, WDR26, PRELID2, MED10, EIF4H, MEIS2, TPRA1, LKAAEAR1, SH3BP2, ARFGAP2, ZFP14, DPM2, BCAP29, NDUFA5, TNFSF10, GSX1, PRR12, EML2, EOMES, TTLL4, MAP3K7CL, ARHGEF5,
LRTM1, KLF6, FARSA, WDR7, MAP3K12, BCKDHA, H2BW1, GPR135, STXBP3, DMXL1, ST6GALNAC1, RHBDD3, ENTREP3, MTIF3, IRF2, EEA1, MALSU1, CARNMT1, XRCC6, LMO2, EDC3, PPM1E, PLEKHF2, EXOSC7, SEPTIN7,
ARHGAP18, GATAD2A, FAM120A, NUP42, HEXIM1, ZKSCAN3, ZKSCAN4, SRPK1, TRMT5, OFD1, RETREG3, POLD3, TMC7, NMT1, RNPEPL1, ARPC2, KLHDC2, SLX4, SLC4A11, IRF1, DACH2, PDZRN3, ZFP69B, MAPK1IP1L, USE1,
POLG2, VGLL4, THOC1, CLDN12, EIF2B4, RPL24, KRT23, THUMPD3, WAC, DNAJB7, MEF2D, CLOCK, ANKRD52, SDHAF3, HNRNPD, LRRC8C, HPS3, PAOX, KBTBD2, VIT, RBM6, DNAJC2, TNFSF18, CAPS2, G3BP2,
UQCC4, AFTPH, LUC7L3, MFF, PPFIA2, RPA3, GALNT5, CMTR1, RMI2, PTCH1, EXOC6B, NODAL, HENMT1, XAGE1B, BSCL2, SYT8, NDRG4, NUDT4, RTP5, SNTA1, FAM167B, BRIX1, GOLGA2, ASB13, GATAD2B,
SLC4A1AP, CTPS2, CYB561, CHD3, F8, GEMIN6, GTF2B, PCBP3, TUBA1B, GBP4, ARID5B, ZNF169, MAML1, RIMS4, PREX2, MSTN, COA1, FBXO45, MCM4, CDC42BPG, SCARF1, PTRHD1, SYDE2, SLC41A1, CLEC1A,
CCDC81, FAM222B, NDUFAF7, HYCC2, LANCL1, SMTNL1, PTCHD1, RPS5, B4GALT3, PCIF1, EXOC7, MCM9, TRIO, NAA35, COQ6, C1orf226, ATP1B4, ZNF638, EEF2, KLHDC9, PDCD4, SMPDL3A, PTBP1, DRC12, GJC3,
FMR1, RPL36A-HNRNPH2, CAPN14, REL, RPL27, COL1A1, HEBP1, GPAT3, GIPC3, LOC100506403, CLNS1A, ZNF770, PCP4, KGD4, RPS12, OAZ1, PPM1F, OLIG3, ETNK2, IPO13, PSMD6, ANKAR, ATP2A3, GPC6, PRKACB,
REPS1, ZP2, FNDC1, HTR3B, MAN2A2, ZNF626, RIPK2, CRAT, STAMBPL1, TBC1D19, PRMT1, ANKRD20A2P, ANKRD20A4P, PIH1D1, MNMIP1, IPO8, MAP6D1, UNC5D, ECT2L, ATF7IP2, CNNM1, C19orf44, PLSCR5, MBD2, RABEP2,
SRSF10, A4GALT, ZC3H8, SKP1, EGR1, FLVCR1, ZCCHC7, RNF44, MTPAP, HNRNPUL2, BBC3, JDP2, MRPS16, DPF2, DEDD2, MRPL52, ITGB6, NKX2-8, ZFPM2, NUDCD1, MCM6, DSCR8, DCTN4, PZP, KLF7,
TAF9B, ANKRD17, TIPE3, TIMM17B, FMO4, CDK5RAP3, TRIM66, SLC43A1, NOPCHAP1, YWHAB, CDC14A, FBL, PEX7, CASP10, CLCN3, PCDHB5, ZNF831, LIN9, EPB41L4A, HIPK2, C5orf47, ARHGAP26, C1QL2, SEPTIN4, MATR3,
LINC00254, CCDC152, DFFA, ARHGEF16, PSMD7, SYNJ1, POLQ, FAM174A, CAB39, SHISA6, HNRNPH1, PODXL2, IZUMO3, NAA80, EVC2, AARSD1, STK36, GINM1, PHOSPHO2, CEP104, KCNK16, NTMT1, RBM33, TSNAX, LOC102725475

Set: liver
1: A large very vascular glandular organ of vertebrates that secretes bile and causes important changes in many of the substances contained in the blood (as by converting sugars into glycogen which it stores up until required and by forming urea). 2: Any of various large compound glands associated with the digestive tract of invertebrate animals and probably concerned with the secretion of digestive enzymes. (BRENDA Tissue and Enzyme Source Ontology, BTO_0000759)
